# Klf5 (Kruppel-like transcription factor 5)

Organism: Mus musculus
Source: DoRothEA
Confidence scale: A (highest, curated) to E (lowest, predicted from motifs or co-expression)

Confidence C, positive mode of regulation (81):
Fasn Cldn4 Sdc1 Ahnak2 Foxq1 Aldh3a2 Trim29 Ywhaz Cirbp Zbtb7c Misp Ptk6 S100a16 Crybg2 Scnn1a Rbm47 Rab11a Dgkq Amn Epha2 Lnx2 Wwc1 Lgals3 Slc48a1 B3gnt3
Nfe2l2 Erbb2 Ptch1 Spire2 Lsr Ltbp3 Ltbp4 Mib2 Llgl2 Nhsl3 Lamb3 Birc5 Rab11fip1 Kcnn4 Notch1 Ppp1r13l Srebf1 Tjp3 Anxa2 Tecr Myo5b Cd9 Myh14 Cant1 Slc2a1
Mcrip2 Col4a2 Elf3 Ece1 Dvl1 Jup Esrp2 Gpx4 Stx1a Midn Myo1c Adap1 Actn1 Plec Ppl Fgfbp1 Rxra Ralgds Agrn Coq8b Nol4l Mknk2 Zfp217 Gpr137 Fa2h
Tcf3 Gprc5a Diaph1 Baiap2l1 Krt8 Prkcz
